Organism: Drosophila melanogaster
Source: FlyEnrichr library GO Biological Process GeneRIF Predicted zscore
Set type: genes predicted for the term from their co-expression with genes already linked to it

Genes (32):
wnd, trn, dlp, Sxl, numb, Psi, Inx2, EcR, fz, Utx, psq, emc, shg, Ephrin, PlexB, aPKC, ci, alpha-Cat, mav, Eph, jing, Wnt5, Dcp-1, sinu, exd,
CtBP, chn, Cip4, 18w, ed, AGO1, Inx3

Set: positive regulation of protein binding (GO:0032092)
